# olivopontocerebellar atrophy

Organism: Xenopus tropicalis
Source: Alliance of Genome Resources disease annotations
Evidence codes: IEA electronic annotation

A neurodegenerative disease that is characterized by progressive cerebellar ataxia, leading to clumsiness in body movements, veering from midline when walking, wide-based stance, and falls without signs of paralysis or weakness and has material basis in expansion of CAG triplet repeats (glutamine) resulting in degeneration of neuron in the cerebellum, pons and inferior olives.

Associated genes (1):
- aptx (aprataxin): implicated via orthology, IEA based on APTX (Hsa)

Further genes annotated to more specific terms (7):
atp2b3, atxn2, atxn2l, atxn7, atxn7l1, tbp, tbpl2

Identifier: DOID:14784
Synonyms: Dejerine Thomas syndrome; familial olivopontocerebellar atrophies; Familial Olivopontocerebellar Atrophy; Idiopathic Olivopontocerebellar Atrophies; Idiopathic Olivopontocerebellar Atrophy; Inherited Olivopontocerebellar Atrophies
Parent terms: is a neurodegenerative disease; is a multiple system atrophy; is a primary cerebellar degeneration
Child terms with annotated genes: spinocerebellar ataxia 2 (2); spinocerebellar ataxia 7 (2); spinocerebellar ataxia 17 (2); X-linked spinocerebellar ataxia 1 (1)
